# ZNF227

Organism: Homo sapiens
Source: miEAA, miRTarBase mature

microRNAs (2):
hsa-miR-30d-5p hsa-miR-500a-5p
